Organism: Caenorhabditis elegans
Source: Alliance of Genome Resources disease annotations
Evidence codes: IEA electronic annotation

Associated genes (1):
- let-756 (Protein let-756): implicated via orthology, IEA based on FGF12 (Hsa), bnl (Dme)

Disease: developmental and epileptic encephalopathy 47
A developmental and epileptic encephalopathy characterized by onset in the first days or weeks of life of intractable seizures, developmental regression after seizure onset, intellectual disability, and neurologic impairment that has material basis in heterozygous mutation in the FGF12 gene on chromosome 3q28.
Identifier: DOID:0080425
Synonyms: DEE47; early infantile epileptic encephalopathy 47; EIEE47
Parent terms: is a early infantile epileptic encephalopathy; is a autosomal dominant disease; is a developmental and epileptic encephalopathy
